# MP_LETHALITY_THROUGHOUT_FETAL_GROWTH_AND_DEVELOPMENT

Organism: Mus musculus
Source: MSigDB 2026.2.Mm, Mammalian Phenotype Ontology

death anytime between the completion of organogenesis and birth (Mus: E14 to approximately E18.5)

Members (439):
Daam1, Socs3, Elavl1, Pon3, Lsr, Carm1, Pcnt, Gpatch1, Coq4, Uggt1, Sox4, Wdr11, Dhx35, Adm, Sptbn1, Abca1, Kidins220, Bicra, Pkd2, Sel1l, Cul3, Med31, Bap1, Chd7, Csgalnact1,
Jag1, Eif3h, Epas1, Flrt2, Rnf4, Runx2, Serpinc1, Lgr4, Lama5, Il6st, Cers1, Cnnm2, Spen, Rad50, Csnk1d, Pitx2, Blm, Vegfa, Ndst1, Supt3, Nog, Lztr1, Tbk1, Nek7, Chd2,
Grk2, Sav1, Pam, Fgfrl1, Ncoa6, Piezo1, Katnb1, Jup, Trio, Nuak2, Stag1, Ryr1, Pcbp2, Ncor1, Rpl5, Pbrm1, Psen1, Pole3, Myh10, Bmp10, Hgf, Atg13, Gjb2, Ate1, Osr1,
E2f3, Met, Klf3, Ltbp1, Fgf15, Kdm2b, Ggnbp2, Pcsk6, Rad9b, Mideas, Rictor, Myb, Ly6e, Foxm1, Sptan1, Hoxa13, Kdm4b, Rela, Dicer1, Hhex, Pogz, Flna, Cacna1c, Nfe2l1, Por,
Sod2, Foxb1, Tll1, Fes, Ybx1, Cbfb, Col4a2, Eya1, Thoc1, Pkd1l1, Fgfr1, Adamts3, Pth1r, Kit, Nrbp1, Traf2, Pdgfra, Ovol1, Slc13a4, Meis2, Mcm4, Ezh2, Kat6a, Pds5b, Ube4b,
Jarid2, Tab1, Men1, Crebbp, Fuz, Pbx1, Slx4, Ncor2, Gfi1b, Cop1, Pak1ip1, Emb, Tie1, Pdpn, Chrd, Dnmt3b, Sbds, Thap1, Calcrl, Jun, Arih2, Gabpa, Igf2, Ift88, Galnt1,
Chst14, Zfpm2, Ubc, Megf8, Zbtb7a, Morf4l1, Capn2, Foxp1, Tcea1, Gja1, Gm45837, Clxn, Btbd7, Glrx3, Ntn1, Raf1, Bud23, Actc1, Gfus, Fbxw8, Bmp4, Nek9, Dock1, Crls1, Smn1,
Heg1, Cr1l, Cited2, Rb1cc1, Plod2, Prdm1, Pou2f1, Gata4, Wnt1, Sall4, Kmt2a, Nedd4, Erbb3, Mmachc, Cul4b, Commd10, Shmt2, Lhx2, Wdr19, Mrtfb, Tbx3, Arhgef7, Psmf1, Ddx3x, Hes1,
Cc2d2a, Inpp5e, Intu, Pkd1, mt-Rnr2, Bag6, Washc2, Nfatc1, Brd1, Atmin, Cxcl12, Sp2, Ambra1, Virma, Rxra, Stx1a, Rtl1, F2, Fryl, Gsn, Flvcr1, Rap1b, Ube2l3, Rce1, Trim71,
Tle3, Pik3cb, Patz1, F11r, Clec1b, Ikzf1, Maf, Dennd4c, Setd5, Zfp36l3, Pierce1, Eif4b, Sting1, Styxl2, Mgat2, Igf2r, Gnb1, Kitl, Aco1, Ptpn9, Pdgfb, Spi1, Cdkn1c, Picalm, Sufu,
Sar1b, Foxj1, Dyrk1a, Klf2, Scrib, Apaf1, Grhl2, Calr, S1pr1, Bicc1, Tcf7l1, C1galt1, Syna, Runx1, Prkd1, Larp7, Fbxl20, B9d1, Stim1, Rapgef2, Vegfc, Tfpi, Fkbp1a, Gsk3b, Oxsr1,
Gbe1, Gskip, Tgfbr3, Pigf, Ep300, Epo, Scn1a, Adam17, Cluap1, Map3k4, Mtf1, Nfat5, Sumo1, Yy1, Tctn1, Fras1, Phf13, Tmem231, Gata2, Arf6, Fgfr2, Otub1, Klf1, Smarcd3, Gjb5,
Prox1, Fhip1a, Brca2, Gata3, Pax2, Wiz, Adgra2, Adgrl2, Ski, Lig4, Vps25, Mosmo, Egfr, Hsd17b2, Rab21, F2r, Tsc2, Plvap, Cdk13, Pole4, Rasa3, Lrp1, Trpm6, Insm1, Foxq1,
Wt1, Slc20a1, Ift140, Npm1, Vezf1, Timmdc1, Ikbkb, Stk11, Parva, Cul7, Rai1, Angptl4, Phactr4, Apc, Ctbp2, Mks1, Col4a1, Smg1, Myl2, Srebf1, Cdc42ep1, Tnf, Shox2, Ptk2, Nprl3,
Cbl, Sec24b, Slc2a1, Hexim1, Slc39a8, Tlk2, Th, Dnajc8, Smg9, Lig1, Crk, Birc6, Ryr2, Phox2b, Txndc15, Asxl1, Chtop, Ggcx, Tmod3, Cxcr4, Bmpr2, Aip, Sox18, Pros1, Meis1,
Nadk2, Xrcc4, Pknox1, Elp2, Etv5, Gab1, Casz1, Tulp3, Cep57, Atg101, Dync2i2, Mecom, Palld, Zfp57, Srsf10, Atp7a, Rb1, Ssbp3, Pax3, Sinhcaf, Mfn2, Htt, Tctn3, Cdh5, Tacc3,
Tgfb1, Mab21l2, Jak2, Tal1, Slk, Ddc, Cpap, Dnttip1, Trp53, Ptch1, Actn2, Mapk14, Crkl, Zfpm1, Vcan, Pdgfrb, Nf1, Ramp2, Hs6st1, Mthfd2, Med23, Senp1, Egfl7, Tbx2, Sirt1,
Itgb1, Gata1, Cnot4, Epor, Sos1, Creb1, Shh, L3mbtl2, Maz, Cilk1, Foxf1, Brd7, Cd274, Ghitm

Exact source: MP:0006208
